positive regulation of wound healing
Homo sapiens, Harmonizome dataset GO Biological Process Annotations 2023

Any process that increases the rate, frequency, or extent of the series of events that restore integrity to a damaged tissue, following an injury. (Gene Ontology, GO_0090303)

Link: http://amigo.geneontology.org/amigo/term/GO_0090303
Set type: biological process
Association: gene-biological process associations from curated gene annotations
Measurement: association by literature curation

Genes (41):
- PTK2 (protein tyrosine kinase 2)
- XBP1 (X-box binding protein 1)
- MYLK (myosin light chain kinase)
- THBS1 (thrombospondin 1)
- DUOX1 (dual oxidase 1)
- ANXA1 (annexin A1)
- CLDN3 (claudin 3)
- ACTG1 (actin gamma 1)
- ITGB1 (integrin subunit beta 1)
- F2R (coagulation factor II thrombin receptor)
- APOH (apolipoprotein H)
- ADRA2A (adrenoceptor alpha 2A)
- HBEGF (heparin binding EGF like growth factor)
- FERMT1 (FERM domain containing kindlin 1)
- FERMT2 (FERM domain containing kindlin 2)
- INSL3 (insulin like 3)
- ARFGEF1 (ARF guanine nucleotide exchange factor 1)
- F12 (coagulation factor XII)
- ST3GAL4 (ST3 beta-galactoside alpha-2,3-sialyltransferase 4)
- MTOR (mechanistic target of rapamycin kinase)
- DUOX2 (dual oxidase 2)
- KANK1 (KN motif and ankyrin repeat domains 1)
- FOXC2 (forkhead box C2)
- REG3A (regenerating family member 3 alpha)
- CLDN1 (claudin 1)
- REG3G (regenerating family member 3 gamma)
- CLDN4 (claudin 4)
- RREB1 (ras responsive element binding protein 1)
- ENPP4 (ectonucleotide pyrophosphatase/phosphodiesterase 4)
- F2 (coagulation factor II, thrombin)
- SMOC2 (SPARC related modular calcium binding 2)
- HPSE (heparanase)
- SERPINE1 (serpin family E member 1)
- HRAS (HRas proto-oncogene, GTPase)
- EMILIN2 (elastin microfibril interfacer 2)
- PRKCE (protein kinase C epsilon)
- EMILIN1 (elastin microfibril interfacer 1)
- DMTN (dematin actin binding protein)
- OCLN (occludin)
- CLEC7A (C-type lectin domain containing 7A)
- VTN (vitronectin)
